Organism: Homo sapiens
Source: miEAA, miRPathDB GO Biological process mature

microRNAs (1):
- hsa-miR-21-5p

microRNA set: regulation of branching involved in mammary gland duct morphogenesis
